Organism: Homo sapiens
Source: ChEA3 tissue library, liver
Content: genes co-expressed with the factor in samples of this tissue

Co-expressed genes (300):
ZNF33B, ZNF280D, ZNF562, CCDC125, ZNF37A, USF3, NHLRC2, ZMAT1, RNPC3, NAIP, PPP1R12B, ABI2, MLLT10, N4BP2L2, SPEF2, KANSL1L, PHC3, LDLRAD4, ZNF397, RCOR3, SORBS2, ATOSA, PHACTR4, FGD4, MAP3K13,
BRD10, ZNF493, ZBTB37, CYP4V2, F5, USP8, MARF1, ZSCAN30, CREBRF, SLC17A4, OLA1P3, SEPSECS, ANKHD1, ZKSCAN1, ARID4A, ABCA6, NCOA2, ZBTB20, DDX3P1, A1CF, ELK4, B4GALNT2, PER3, UBXN2B, WWP1,
GABPB2, BICRAL, KRIT1, CARF, AR, PTGR3, FAM47E, ZNF37BP, ALPK1, RP11-124L9.2, NFIB, ABCA9, ZNF480, XRN1, CFAP221, ATF7, ZNF780B, ATXN7, VWA8, APOL6, ZNF641, XPNPEP3, ATF7IP, HELB, PURA,
SLX4IP, FBXL4, CGNL1, KIAA1671, CCDC91, ZFP14, CLMN, CLN5, ABCC9, SLTM, SPDYE16, BIVM, GALR1, DOP1A, TET2, MAP3K2, MON2, UBE2V1P1, NAPEPLD, MARCHF1, MTMR10, CATSPER2, LRRC37A2, PPP4R3B, XIAP,
MBTD1, FGFR2, SLC22A25, MPV17L, SORBS1, FMO4, CYB5R4, CFAP44, SPATA13, IKZF5, POGZ, PATJ, CYB5R5, GBP4, NFIA, ABCA5, PTGR2, CCDC122, CARINH, POLK, ACBD5, BCL2, CCDC30, ZMYND11, BLNK,
ZNF429, MPDZ, CFH, CREBL2, ARNT, NNT, INTU, AGO4, PLD1, PRG4, GPBP1L1, RP11-1023L17.1, MPHOSPH8, EFHC1, ENTPD5, RAPH1, HYCC2, SHPRH, FRK, PIK3AP1, RNF19A, ATXN3, GOLGA8N, NFX1, NAALADL2,
TTC34, AFTPH, GPR155, AKAP9, YTHDC2, POU5F2, SLC38A4, ASPA, ABCA8, MAST4, CEP43, CFAP69, WDR72, PCBD2, MRTFB, AKR1B15, LDHAL6CP, SCAF11, IQGAP2, KCND3, ETFBKMT, CCNT2, ICE2, TSHZ2, ZNF252P,
SPG11, RC3H1, ADAMTSL3, ZC3H6, MIA3, TMEM182, HOMER2, SLC41A2, BBIP1, CBR4, PRDM2, XAF1, GADL1, SMARCA2, RBM25, RP11-568K15.1, ZNF24, CYP4F3, NHLRC3, ZC3H11D, CAPS2, SRD5A1, ZBTB44, CREG1, ABCA10,
STK33, RORA, PKHD1, PNISR, LONP2, ZNF736, MTND4P20, KNG1, SETBP1, SPATA6L, ITGA1, SOX5, SLC16A7, LCLAT1, TNFSF10, SORL1, ANKRD20A19P, USP6NL, ZNF680, CTC-281F24.3, NR1D2, HNMT, MASP1, RALGAPA2, LATS1,
KLF12, ANKRD12, SMC6, DENND11, NUGGC, UTS2B, DMTF1, ABCB11, PDE3B, SLC35A3, SFXN2, PARP14, LPP, GEN1, PSD3, HNF4G, PBLD, ACSM2A, RALGPS2, LRRC37A3, ZNF844, ANKRD36B, CLEC2D, DYNAP, GHR,
KCTD3, LGALS8, ADAM32, BRWD1, XDH, NSRP1, SENP7, ZFP3, BCAS3, PFN1P2, TENM1, PPM1A, SP100, DBT, AGO3, NOTCH2NLA, TLR1, SPDYE3, GYS2, RP11-689E3.2, RP11-1264N5.1, F9, GPLD1, DENND1B, KMO,
UNC80, ITIH2, DCAF10, RMDN1, ATRN, ART4, ZNF141, TTC7B, PIK3R1, RP11-74M13.4, DTX3L, ZNF264, CAMK1D, BPTF, AC008072.1, EHHADH, SLC30A10, CFAP57, RAPGEF5, SHTN1, ZNF107, SCRN3, CHP2, PPARA, ZNF519

Transcription factor: ZNF33A (zinc finger protein 33A)
